Organism: Homo sapiens
Source: Alliance of Genome Resources disease annotations
Evidence codes: IAGP association of genotype and phenotype; IEA electronic annotation

Associated genes (1):
- SMARCB1 (SWI/SNF related BAF chromatin remodeling complex subunit B1): implicated, IAGP | implicated via orthology, IEA based on Snr1 (Dme)

Disease: Coffin-Siris syndrome 3
A Coffin-Siris syndrome that has material basis in an autosomal dominant mutation of the SMARCB1 gene on chromosome 22q11.23.
Identifier: DOID:0070045
Synonyms: autosomal dominant mental retardation 15; CSS3; INTELLECTUAL DISABILITY, AUTOSOMAL DOMINANT 15; MRD15; SMARCB1-RELATED BAFOPATHY
Parent terms: is a Coffin-Siris syndrome
